immunodeficiency 64
Homo sapiens, Rat Genome Database disease ontology annotations

A T cell, B cell, and NK cell deficiency characterized by variably decreased numbers of T cells, lesser deficiencies of B and NK cells, decreased phosphorylation of the extracellular-signal-regulated serine kinase ERK in T and B cells, and onset in early childhood of recurrent bacterial, viral, and fungal infections that has material basis in homozygous or compound heterozygous mutation in the RASGRP1 gene on chromosome 15q14.

Identifier: DOID:0111980
Synonyms: IMD64; immunodeficiency-64 with lymphoproliferation; RASGRP1-RELATED CONDITION
Parent terms: is a autosomal recessive disease; is a T cell, B cell, and NK cell deficiency
Evidence codes: IAGP association of genotype and phenotype

Genes annotated directly (1):
- RASGRP1 (RAS guanyl releasing protein 1): IAGP from ClinVar; IAGP from OMIM; IAGP from ClinVar PMID:11017103; 2 more
